# trpv6

Organism: Homo sapiens
Source: Harmonizome dataset GeneRIF Biological Term Annotations
Set type: biological term
Association: gene-biological term associations from literature-supported statements describing functions of genes
Measurement: association by literature curation

transient receptor potential cation channel, subfamily V, member 6. This gene encodes a member of a family of multipass membrane proteins that functions as calcium channels. The encoded protein contains N-terminal ankyrin repeats, which are required for channel assembly and regulation. Translation initiation for this protein occurs at a non-AUG start codon that is decoded as methionine. This gene is situated next to a closely related gene for transient receptor potential cation channel subfamily V member 5 (TRPV5). This locus has experienced positive selection in non-African populations, resulting in several non-synonymous codon differences among individuals of different genetic backgrounds. [provided by RefSeq, Feb 2015] (NCBI Entrez Gene Database, 55503)

Genes (19):
AKT1, ATP2B1, CALM1, CLDN3, CLDN4, ESR1, NUMB, PI4KB, PIKFYVE, PPIB, PTPN1, RGS2, TRPC1, TRPC3, TRPV5, TRPV6, VDR, WNK3, WNK4
